# negative regulation of interleukin-1 alpha production (GO:0032690)

Organism: Homo sapiens
Source: miEAA, GO Annotations mature

microRNAs (3):
hsa-miR-142-3p hsa-miR-181a-5p hsa-miR-181c-5p
